# Thalamic calcification

Organism: Homo sapiens
Source: Human Phenotype Ontology gene annotations

Calcium deposition in the thalamus.

Genes with this phenotype in their diseases (5):
- PDGFB (platelet derived growth factor subunit B): basal ganglia calcification, idiopathic, 5 (OMIM:615483, 7/31)
- MYORG (myogenesis regulating glycosidase): basal ganglia calcification, idiopathic, 7, autosomal recessive (OMIM:618317, 9/13)
- JAM2 (junctional adhesion molecule 2): basal ganglia calcification, idiopathic, 8, autosomal recessive (OMIM:618824, 5/7)
- CMPK2 (cytidine/uridine monophosphate kinase 2): Idiopathic Basal Ganglia Calcification 10 (OMIM:621018, 3/3)
- RRP12 (ribosomal RNA processing 12 homolog): Idiopathic Basal Ganglia Calcification 11 (OMIM:621452, 3/3)

Identifier: HP:0025041
Parent terms: is a Abnormal thalamus morphology
